Organism: Sus scrofa
Source: Gene Ontology annotations
Aspect: biological process
Evidence codes: IEA electronic annotation

Genes annotated directly (2):
- NOTCH1 (notch receptor 1): involved in, IEA
- KDR (kinase insert domain receptor): involved in, IEA

Further genes annotated to more specific terms (2):
PROX1, SMAD4

GO term: endocardium development
The process whose specific outcome is the progression of the endocardium over time, from its formation to the mature structure. The endocardium is an anatomical structure comprised of an endothelium and an extracellular matrix that forms the innermost layer of tissue of the heart, and lines the heart chambers.
Identifier: GO:0003157
Parent terms: is a animal gross anatomical part developmental process; part of heart development
Child terms with annotated genes: endocardium morphogenesis (2); endocardial cell differentiation (2)
